# torsion dystonia 1

Organism: Rattus norvegicus
Source: Alliance of Genome Resources disease annotations
Evidence codes: IEA electronic annotation

A generalized dystomia characterized by autosomal dominant inheritance of dystonia usually presenting initially as focal, typically in the limbs, but often generalizes with age that has material basis in heterozygous mutation in the TOR1A gene on chromosome 9q34.

Associated genes (4):
- Tor1a (torsin family 1, member A): implicated via orthology, IEA based on TOR1A (Hsa), Tor1a (Mmu), ooc-5 (Cel)
- Tor1b (torsin family 1, member B): implicated via orthology, IEA based on ooc-5 (Cel)
- Tor2a (torsin family 2, member A): implicated via orthology, IEA based on ooc-5 (Cel)
- Tor3a (torsin family 3, member A): implicated via orthology, IEA based on ooc-5 (Cel)

Identifier: DOID:0060730
Synonyms: dystonia musculorum deformans 1; dystonia musculorum deformans type 1; DYT1; early-onset generalized torsion dystonia; Early-Onset Primary Dystonia; Early onset torsion dystonia
Parent terms: is a autosomal dominant disease; is a Dystonia Musculorum Deformans
